# Myoclonic epilepsy of Lafora

Organism: Homo sapiens
Source: miEAA, miRPathDB Reactome mature

microRNAs (13):
- hsa-miR-130b-3p
- hsa-miR-615-3p
- hsa-miR-454-3p
- hsa-miR-301b-3p
- hsa-miR-4295
- hsa-miR-653-5p
- hsa-miR-3666
- hsa-miR-301a-3p
- hsa-miR-488-3p
- hsa-miR-6730-5p
- hsa-miR-6716-5p
- hsa-miR-130a-3p
- hsa-miR-651-3p
